Relations of Homo sapiens COL27A1 in MSigDB transcription factor motif sets, through Pathway Commons

COL27A1 has its expression controlled by BACH2; EGR1; EGR2; EGR3; EGR4; HAND1; JUN; MAZ; MSX1; PAX4; SP1; ZIC2; ZNF384.